Disease: primary coenzyme Q10 deficiency 2
Species: Rattus norvegicus
Database: Alliance of Genome Resources disease annotations
Description: A primary coenzyme Q10 deficiency that has material basis in an autosomal recessive mutation of the PDSS1 gene on chromosome 10p12.1.
Identifier: DOID:0070239
Synonyms: COQ10D2; deafness-encephaloneuropathy-obesity-valvulopathy syndrome; hearing loss-encephaloneuropathy-obesity-valvulopathy syndrome; PDSS1-RELATED CONDITION
Parent terms: is a coenzyme Q10 deficiency disease
Evidence codes: IEA electronic annotation

Associated genes (1):
- Pdss1 (decaprenyl diphosphate synthase subunit 1): implicated via orthology, IEA based on PDSS1 (Hsa)
